GO term: triacyl lipopeptide binding
Species: Canis lupus familiaris
Database: Gene Ontology annotations
Description: Binding to a lipopeptide containing a nonprotein moiety consisting of three acyl groups.
Identifier: GO:0042497
Synonyms: triacylated lipopeptide binding
Parent terms: is a lipopeptide binding
Aspect: molecular function
Evidence codes: IBA biological aspect of ancestor; IEA electronic annotation

Genes annotated directly (1):
- TLR2 (toll like receptor 2): enables, IBA; IEA
